Gene set: ZR751_BREAST
Species: Homo sapiens
Database: Harmonizome dataset CCLE Cell Line Proteomics
Description: Breast Invasive Ductal Carcinoma cell line (Cancer Cell Line Encyclopedia)
Link: https://depmap.org/portal/cell_line/ZR751_BREAST
Set type: cell line
Association: gene-cell line associations by differential expression of genes across cell lines
Measurement: protein expression by mass spectrometry

Genes (334):
FAM76B, SETD1B, TWSG1, TXNL4B, USP54, AHR, DPY19L1, TTC14, NSMCE4A, C8orf33, NPC1L1, C19orf33, TNC, CELF2, VTI1A, PDCD2L, RALGAPA1, SOX5, RNF25, NCOA7, IGFBP2, EXOSC8, PLEKHA1, TMEM186, CRLF3,
ARHGAP29, OXA1L, SH3KBP1, NME7, E2F4, SF3B5, ORAI1, ZNF462, SERPINI1, DRG2, MARF1, B3GNT2, TIMM22, CHCHD4, PSMC5, CDC37L1, CLUH, GNG4, SLC5A6, DDR2, TPI1, ACTG1, C1orf116, CES1, PCNT,
ALDH9A1, NOVA1, BIN1, FZD1, GAP43, UXS1, HPF1, GOLGA1, CCNL2, SFXN2, FBXO22, PRMT2IP, PSMB8, UNK, RBPMS2, CALD1, IDH2, PDK2, DOCK5, GRHL2, LAMC2, RANBP9, ABCA3, INSL6, OGFOD1,
YLPM1, PYGO2, CAST, AP5M1, SEPTIN10, TSLIG3A, RBM6, CTSC, AP2A1, API5, BUD23, POLD3, EXOSC3, ETNK1, URI1, SHMT1, DMAC2, TJP1, PPP2CB, STEAP4, MRPL52, ZDHHC20, METAP2, CDC42EP1, GNPDA2,
PLP1, RAD54L2, UBR3, CPEB3, SNX16, OSBPL11, TIMM21, MAP3K20, ZEB1, PRR14L, ADH5, LZTFL1, SPRY1, RNLS, ITGA5, OPA1, AMIGO2, NT5C3A, AARS1, DTNA, DCAF13, DNMBP, INIP, CAMK4, RIPK1,
UBE2A, NDUFB4, GTF2E1, HSD17B11, PPP1R9B, CDT1, NFKB2, ZNF644, RAB5C, ZNF706, LSM1, TAF6, EIF2S2, AMOTL1, PRKAR1B, PON3, RNF113A, CEP41, ZNF177, TACC3, ARL6IP6, DGCR8, DDX54, CHID1, PPIL1,
UFL1, GLCE, LRP4, HAT1, CA1, MRPL9, ARHGEF17, MIER1, NARS2, DSTYK, CNOT7, SND1, FOXK1, RPS3A, AHNAK, MTCL2, OFD1, RRP36, TDP2, SUMO3, EIF4G3, TADA3, POLR2E, WIZ, DERL2,
CCDC88A, RFLNB, EPHX4, LSAMP, MLKL, TYK2, MELTF, PIBF1, HSD17B8, CERT1, USP24, OSTM1, EHF, DNAJC19, COMMD3-BMI1, SLC6A9, HLA-A, TRMT61B, TCP11L1, GTF2B, KRT19, VPS11, NPEPPS, NCAPH2, SETDB1,
TYSND1, TPM3, LMNA, PITPNB, CLCN5, DHRS4L1, ATP9B, PLS3, MCM3AP, BRD7, CGREF1, RSRC1, OTUD4, CNOT1, CETN3, KDM5A, MAP1LC3B2, BRI3BP, KLF4, DES, CARD19, DUT, ANXA8, PDIA3, NECAP2,
RESF1, MMP14, COPZ1, TTC7A, SCARF2, ABCC4, NFRKB, BMP1, DYNC1LI2, LRRC8E, GMEB1, KAT6B, PDS5A, KLF3, MBTPS1, HAUS2, GAPDH, CDC34, SPATS2, PCBP2, CXXC1, COL1A1, SLC26A2, RPS13, GLA,
TPST2, PINX1, SGO2, KRT8, MAVS, ERN1, SYNJ1, CHD1L, ZFAND6, SNTB2, MYO1C, POLR2F, SYNE3, KDSR, CBX4, CLYBL, SLC49A4, NDUFAF2, TSFM, SYNPO, GTF3C5, YAF2, MRPL37, TTC39B, SOX9,
GPX1, RPA2, RPS18, MDN1, WAS, PHB2, PNPLA6, APEH, LIMD1, SEC63, FASN, PDP1, COA6, KMT2C, DAXX, METTL14, SCN11A, TMEM106B, NHEJ1, PLEKHM2, PITHD1, ATF7, GNB4, NSUN5, NSA2,
FOXK2, TBC1D8B, CMPK2, GALNT5, UBE2D4, VLDLR, LPXN, KRT6A, PRPF18, MPG, FLNA, POC1B-GALNT4, DBNL, DNAH5, SLC16A1, ZNF281, EED, CRADD, RNF214, RBAK, ACTR5, GTF2H5, TMX4, ZFHX3, HOMER3,
PGGT1B, SCD5, ST6GAL1, HYCC2, UCK1, CEP250, ASXL2, KRT14, FLNC
